Organism: Caenorhabditis elegans
Source: WormBase anatomy annotations

Genes expressed here (1):
- ceh-13 (Homeobox protein ceh-13): WBPaper00005911

Structure: B_gamma
post-embryonic cell of pedigree B_gamma.
Identifier: WBbt:0007830
Parent terms: is a post-embryonic cell
